IRX3 (iroquois homeobox 3)
Homo sapiens, ChEA3 tissue library, upper GI

Content: genes co-expressed with the factor in samples of this tissue

Co-expressed genes (300):
RSPH9, CFAP161, SINHCAFP1, FOXJ1, C22orf15, PTTG2, SERPINI2, MAP6D1, PPIAL4F, RP11-288G3.3, TM7SF2, TEKT3, IPMK, TEKT1, HOXC11, MEF2B, RPL35P5, CFAP90, CDS1, PPIL6, WNT4, AC097523.1, RP11-538P18.1, SPMIP6, ZSCAN1,
RLN2, RP11-330L19.1, CAPSL, IFT70A, RPS26P15, IGFL1, RP11-454H13.1, NMU, RP11-365H23.1, C19orf33, CTB-134H23.3, MT1F, DRC2, TCP11, WDR54, PRPSAP2, MORN2, TPPP3, SNX24, ROPN1L, CRIP1, ZFHX2, SPAG1, MB, AC008264.4,
CTD-3193K9.1, MDH1B, RPL23AP57, CIMIP1, LRRC46, LGALS3, CLXN, RPL12P8, ANKRD20A7P, HLA-H, RPS20P4, IRAG2, RP11-336N8.3, DNAAF3, SOX2, ALOX15, KNDC1, S100A6, NUDC, CCDC170, CFAP276, UPK2, FAM81B, CFAP144, ABCA13,
SPATA18, HOATZ, CHMP1A, HDAC11, MNMIP1, CIMAP3, CPVL, RPSAP12, CHST9, AGBL4, LAMTOR2, AL928654.7, TEKT2, SAXO6, TBC1D31, CCDC78, B3GAT3, RP11-356O24.1, CIMIP2A, SMIM22, SOX17, SUCLA2P1, MTCYBP4, CNOT7P2, TRIM6,
AC006539.2, FAM187A, CAPNS2, C7orf57, NPM1P18, SCRT2, DMRT1, MRPL34, DYDC2, NIPAL4, CLDN10, TXNL4B, KIF19, ENDOG, FBXW9, PLAC8, CPEB3, GID8, NTS, ZNF85, KLHL17, ZMYND10, PSENEN, DPM3, RP11-467J12.4,
TTC12, ZNF296, RPLP2P1, PEMT, VAMP8, MYCBP, RP11-571F15.2, RP11-299L17.1, DRAM2, SAMD15, CEP41, TRPT1, SLPI, CCDC181, PTS, ALG1L1P, UQCC5, NEBL, GRAMD1C, SCFD2, AGGF1P8, RP1-152L7.8, RP13-235E23.1, RPL12P35, TCN2,
DEUP1, DYNLRB2, FBXL6, RGS22, TASP1, RP5-882O7.1, PPP1R14C, RSPH1, HSBP1, H2BC16P, PARS2, TXNDC2, GS1-393G12.13, FEZF1, LRRC10B, PAH, RHPN1, C11orf16, ZNF524, SLC1A1, C1orf87, PHLDA3, AIMP2, FAAH2, SNRPGP15,
DBI, DEFB1, RP4-673D20.6, PLAAT2, EVC2, DBF4B, SNTN, BSPRY, C11orf52, S100A11, ADIPOR1, SPA17, TRIM7, RPL12P30, CLDN7, PSMG1, SLC12A1, RPL34P27, GTSF1, POLR2L, AC002398.9, TMEM37, ANP32BP3, AK9, PDGFC,
TLCD4-RWDD3, MAP3K19, MANBA, DRC7, SOX10, OTUD3, PACRG, TMCC1, TRBC2, IRAK1BP1, COMT, C6orf118, PYGO2, CLGN, RP11-51L5.2, ENOX2, SPAG6, CD19, TMPRSS4, CRIPAK, AC127070.1, TAF1A, GRIP1, SLC29A3, CIMAP1B,
POLD1, TIPE1, SMARCA4, RP11-128B16.5, UPK3BL1, DRC10, DNAI7, FAM86JP, TRMT10A, CAPS, RP11-244J10.1, ZNF8-ERVK3-1, CFAP95, RSPH4A, SPAG17, ANXA7, TMEM160, RPL12P37, LCA5L, PAX1, FGF9, DEGS2, IRX5, CIB1, GRHL3,
SLC6A4, PPP1R1A, FGGY, CDK20, EVA1A, CIBAR2, SLC9A6, ZNF271P, DNAH12, FAHD2A, TMPRSS13, OR7E162P, LAMTOR4, USP12, CEACAM6, RAB36, RIBC2, PPIAP6, SPATA6, SBK1, RP11-691N7.6, PLPPR3, TSR3, RP5-994D16.12, PDLIM1,
GATAD2A, SDHAF3, WNT7A, ZNF551, MB21D2, CFAP73, PNKD, KLHL14, NMNAT2, TMEM125, DYNLL1, UCP2, PET100, OR10AA1P, SAP30, RP11-490K7.1, GLIS3, C11orf65, ATF3, PSTPIP1, RP13-104F24.1, RPS3AP22, RP5-1022E24.6, CFAP45, DRC1
